# HCK (HCK proto-oncogene, Src family tyrosine kinase)

Organism: Homo sapiens
Source: KEA3, PhosD.All library
Content: substrates predicted by PhosD

Predicted substrates (290):
ABI1, ABI3, ABL1, ABL2, ACTN1, ADAM15, ADAM22, AGAP2, AIRE, AKT1, ALK, APBA3, APBB1, ARHGAP1, ARHGAP32, ARHGEF11, ARHGEF2, ARHGEF5, ARHGEF6, ARHGEF7, ASAP1, ASAP2, AXL, BAIAP2L1, BCAR1,
BCR, BLK, BLNK, BMX, BRCA1, BTK, CAMK2A, CAPN1, CAPNS1, CBL, CBLB, CD2AP, CDK9, CDKL2, CEP120, CIB1, CKAP5, CRK, CRKL, CSF1R, CSK, CSNK2A1, CSNK2A2, CTNNB1, CTTN,
DAB1, DAPK3, DAPP1, DAXX, DBNL, DDR1, DLG1, DMRTA1, DNM1, DNM2, DOCK1, DOCK2, DOK1, DOK2, EFS, EGFR, EIF2AK2, ELMO1, ENAH, EPHA2, EPHA3, EPHA5, EPHA8, EPHB1, EPHB2,
ERBB2, ERBB3, ERBB4, EVL, FCHSD2, FER, FES, FGD1, FGFR1, FGFR2, FGFR3, FGFR4, FGR, FLT1, FLT3, FNBP1, FRS2, FUBP3, FYB1, FYN, GAB1, GAB2, GAPVD1, GAS7, GRAP,
GRAP2, GRB10, GRB2, GRK5, GTF2H1, HCK, HCLS1, HLCS, HNRNPK, IGF1R, IKBKB, INPP5D, INPPL1, INSR, IQGAP1, IRAK1, IRF2BPL, IRS1, IRS2, ITCH, ITK, ITSN1, ITSN2, JAK1, JAK2,
JAK3, KDR, KHDRBS1, KIT, KPNA1, KPNA6, LCK, LCP2, LRRK1, LTK, LYN, MAP3K11, MAP3K13, MAP3K7, MAP4K1, MAP4K5, MAPK1, MAPK14, MAPK3, MAPK8, MAPK9, MET, MST1R, MTOR, MYO1E,
NCK1, NCK2, NCKIPSD, NEDD9, NELL1, NFAT5, NFKB1, NLK, NOTCH1, NOTCH3, NPHP1, NTRK1, NTRK2, NTRK3, OSTF1, PACSIN1, PACSIN2, PACSIN3, PAK1, PAK2, PCBP1, PCBP2, PCBP4, PDGFRA, PDGFRB,
PIAS3, PIK3CA, PIK3CB, PIK3CG, PIK3R1, PIK3R2, PKN2, PLCG1, PLCG2, PLD1, PLD2, PLXNB1, PLXNB2, PML, PPP2R1B, PRKCA, PRKCD, PRKCQ, PRKD1, PSTPIP1, PTGS2, PTK2, PTK2B, PTK6, PTPN11,
PTPN6, QKI, RAG1, RAPGEF1, RASA1, RASA3, RELA, RET, RGS12, RIN3, RNF138, RPS6KA5, RUFY1, RUNX2, RYR1, SCAF11, SELE, SH2B2, SH2B3, SH2D2A, SH3BP1, SH3BP2, SH3D19, SH3GL2, SH3GL3,
SH3GLB1, SH3KBP1, SH3PXD2A, SH3RF1, SH3RF3, SHANK2, SHANK3, SHB, SHC1, SKAP2, SLA, SLA2, SNX18, SNX33, SNX9, SOCS7, SORBS1, SORBS2, SORBS3, SOS1, SOS2, SPTA1, SPTAN1, SPTBN1, SRC,
SRGAP2, SRI, STAP2, STAT1, STAT2, STAT3, STAT4, STAT5A, STAT5B, STAT6, STUB1, SYK, TEC, TEK, TJP2, TNK1, TNK2, TNS4, TP53, TRAF4, TRAF6, TRAIP, TRIM21, TRIM28, TRIM8,
TRIP10, TRPM7, TYK2, UBASH3A, UBASH3B, USP22, VASP, VAV1, VAV2, VAV3, WAS, WIPF1, WIPF2, YES1, ZAP70
